Shoulder dystocia
Homo sapiens, Human Phenotype Ontology gene annotations

Shoulder dystocia occurs when the fetal anterior shoulder impacts against the maternal symphysis following delivery of the vertex.

Identifier: HP:0011413
Parent terms: is a Abnormal delivery

Genes with this phenotype in their diseases (2):
- ARID2 (AT-rich interaction domain 2): Coffin-Siris syndrome 6 (OMIM:617808, 1/1)
- KDM6B (lysine demethylase 6B): neurodevelopmental disorder with coarse facies and mild distal skeletal abnormalities (OMIM:618505, 1/1)
